Organism: Homo sapiens
Source: Harmonizome dataset CTD Gene-Disease Associations
Set type: disease
Association: gene-disease associations by manual literature curation
Measurement: association by literature curation

Genes (1):
PCK2

Gene set: Phosphoenolpyruvate carboxykinase 2 deficiency
Phosphoenolpyruvate carboxykinase 2 deficiency (PEPCK2) is an autosomal recessive subtype of phosphoenolpyruvate carbokinase defiency (PEPCK; see this term) that results from a defect in the mitochondrial form of the rate-limiting enzyme of the gluconeogenic pathway, PEPCK. The clinical manifestations of PEPCK2 include hypoglycaemia, lactic acidosis, failure to thrive, developmental delay, seizures, hypotonia hepatomegaly with liver dysfunction and Fanconi syndrome Additional features that may be observed include microcephaly, anorexia, drowsiness, spasticity, cardiomyopathy, mild icterus and peripheral oedema. (Orphanet Rare Disease Ontology, Orphanet_79317)
Link: http://ctdbase.org/detail.go?type=disease&acc=MESH:C536655
